Organism: Homo sapiens
Source: Enrichr library COVID-19 Related Gene Sets 2021
Set type: gene sets from coronavirus studies: infection signatures, host interactors and screen hits
Resource: https://maayanlab.cloud/covid19/

Genes (476):
PIK3R5 IFIT5 KRT17 SLC36A1 CLEC4C NR4A3 TDRD6 AQP5 MMP17 PPFIBP2 SAMD4A EPS8 CD84 TAP1 HGF TRIB3 CCL19 ZNF829 OPN3 COL9A3 CMPK2 HERC5 PALD1 AIRE GIMAP1-GIMAP5
CHST15 EIF2AK2 MARCKSL1 HES6 PPM1J NLRP3 F13A1 CYP26A1 HIPK3 SLC35A4 FRMD8 TMEM37 FOS HPSE IGFBP4 SLC5A7 ZNF100 SFTPB IFIT1B LY6E PML BUB1 SUSD1 UHRF1 NUP205
RIPK3 SLC35G1 SLC23A2 FN1 ZC3H12D ATP13A1 CD34 SRPK3 TMT1B TNFRSF11A LPGAT1 RDH12 CCR5 MILR1 ZNF354C ADRA2A ELOVL7 CSF2RB LRRN4 CNR2 IL10RA SLC35F3 SLC35F6 CTPS1 SLC20A1
FAM53C SLC46A2 CDC20B PTCRA GZMB RGL1 CLNK PREP SPTB GRIN2C LAMP1 ADAR MPP1 NPC1 SERPINB10 GIT2 PARP10 MAFB ZNF559 IFI44 PIK3CG TAS2R38 KRT6B CSGALNACT1 SS18
SHISA8 MS4A4A CEACAM5 NLRP12 LRCH3 CCR3 SCN9A SLC25A51 RIGI DLEU7 PANK3 CCR1 EPSTI1 TBC1D8 HSDL1 TBC1D24 PTPRS RHBDL3 ARHGAP17 SH2D3C MEF2C PHC3 NAPSA ADAM22 LAMP3
OASL ADRB3 RSAD2 SIGLEC1 ZNF586 TMEM255A ECM1 NCOA4 FAM171A1 MX1 IFITM10 SNTA1 SRGAP2 USP38 PLD3 IFIH1 IFIT3 SLFN5 ZDHHC17 MDM2 DHX58 PACSIN1 ZNF708 CTSD GNS
TOR1B PRDM14 CD28 CD7 DYSF LRP8 HTRA1 GIMAP8 TREM2 MPEG1 CPM NDST2 AVIL DRD1 ANTXR2 GRAMD1B HIRA CHRNA1 KLRF2 GRAMD4 SLC7A8 FOXN4 TMEM184B LHFPL2 SCN1B
RUNX2 POLH GNA12 STAT2 GIMAP6 IGFBP7 WNT5A ZMAT3 TREML2 CYP2S1 SLC2A14 RIMS3 ZBP1 KCTD5 MCFD2 CLCA2 FLT3 IFIT1 CXCL12 IFIT2 TOP3B GPR157 DRAXIN PLCL1 PLBD2
HSD3B7 KCTD19 RAB3IL1 SGPL1 TCF19 AZU1 SLC1A3 KLHDC7B TCF4 ULBP2 ARHGAP22 TNFRSF1B AVL9 PARP9 CD86 BCL2L11 TNFRSF21 GRN TRIM25 KLHL26 SLC15A4 TPP1 PLIN3 TPCN1 SEC61A1
TRAFD1 PARP15 SLC38A7 SIGLEC14 REC8 NRP1 CCL8 SLC27A4 SEC23IP PLD4 NR2E1 SMU1 P2RY6 ABI3 RNF14 FES SLC2A5 TGFBR1 GNLY FOXRED2 SHCBP1 CCR2 NUAK2 MYADM TEX2
NGFR RAB35 THEMIS2 GPR141 CDH3 TMEM106A PRKCB ISLR POPDC1 P2RY8 LGALS3BP FANCI LNPEP GIMAP4 ZNF417 LSP1 SCIMP SNX18 GJB2 COL1A2 CDK5RAP1 ARID5A PTGIR NUP160 TAPBP
TCN2 RRM2B ACSS2 IRAK1 RNASE3 IFI27 RPS6KA4 STAT1 RASA4 HSPA13 FRRS1 CYBRD1 CCNO GNA13 SELPLG MZB1 RELB CXCL13 ACP2 MX2 GNPDA1 IL17REL MOXD1 CCR7 SEC24D
SELL PDE7A SLC39A8 CREB3L2 CPT1A HAVCR2 KIRREL2 VEGFA CLEC16A COL3A1 UBQLNL UBIAD1 SLA2 SLC43A2 MFSD12 VCPIP1 PRTN3 KRT6A UBE2J1 MALL TSPAN4 KCNA5 IGLL5 RABGAP1L CENPT
MAP2K6 SAMD9 IL21R DDX60 PLA2G7 FOXK1 VANGL2 ASS1 COL20A1 SIGLEC5 CMKLR1 TRIM5 ADAM10 MYD88 CCR9 DES CARD11 CUX2 FCRLA IRF7 BLOC1S3 CYTIP NPR1 TLE4 TANGO2
EDNRB EPHB1 ISG15 ADCK1 CHST10 HHIPL1 CNP GZMA CRISPLD2 ENOX1 NREP GNA15 LILRA1 SAMHD1 PSAT1 GAB2 MS4A6A OAS2 TMEM140 SDC3 TM4SF1 TINAGL1 TMEM86A TLR9 ST8SIA4
TLR7 RNF185 SLC19A1 MGAT1 BTN3A2 AQP9 CDK17 UBE2Q2 TPBGL CEP170 SLC24A3 ITGB7 FADS2 TIGIT KRT14 HERC6 DSE FGD6 KCNIP3 SRC VDR IFI6 CDC20 C3 TMEM127
RPS15A OAS3 LIPG GSN VSIG4 CDYL2 ADPGK USP18 ITGA5 HELZ2 MTPAP NCKAP1L CDC42SE1 XAF1 TMT1A GGT5 PLEKHD1 SLC37A2 ADAP2 OAS1 CSF1R THBD KDM6A CD300E SEMA5A
SLC9A9 CRK CD180 TRIM6 FCHSD2 TTC24 PAQR6 PLA2G2D LY6D APOBEC3A LPAR5 SLC41A2 SLC16A12 FCN1 ARRDC3 ATP13A2 PLA2G4C SNN KHDRBS3 RAB8B RAF1 RC3H1 SLC38A5 ANLN TMEM123
HSH2D SULF2 FPR3 HMOX1 SLC47A1 UPK3B CCDC87 IFI44L ENPP2 PLK4 PADI2 CDH15 SLC25A44 OR52B6 MSTO1 DERL3 MGAT4A PAGE2B APOL6 SEL1L3 RAB15 IL18R1 GAL3ST4 SCARB2 APOL2
NLRP2

Gene list: Top 500 up genes for SARS-CoV-2 infection in Rhesus macaques at Group 1 dose in Bronchoalveolar Lavage at 4 DPI from GSE156701
Study: GSE156701
